Mast cell, Esophagus, Esophageal Squamous Cell Carcinoma
Homo sapiens, CellMarker 2.0

Cell Ontology: CL:0000097
Papers: Dissecting the single-cell transcriptome network underlying esophagus non-malignant tissues and esophageal squamous cell carcinoma. EBioMedicine 2021 (PMID 34192657)
Tissue: Esophagus
Condition: Esophageal Squamous Cell Carcinoma

Marker genes (2):
- TPSB2 (tryptase beta 2): experiment (PMID 34192657)
- CPA3 (carboxypeptidase A3): experiment (PMID 34192657)
